Organism: Escherichia coli K-12 MG1655
Source: iModulonDB, dataset precise1k
Method: independent component analysis of an RNA expression compendium
Expression variance explained: 0.15%

Member genes:
- galM (b0756): galactose-1-epimerase [Carbohydrate transport and metabolism]
- galK (b0757): galactokinase [Nucleotide transport and metabolism]
- galT (b0758): galactose-1-phosphate uridylyltransferase [Energy production and conversion]
- galE (b0759): UDP-glucose 4-epimerase [Cell wall/membrane/envelope biogenesis]
- mglC (b2148): D-galactose/methyl-galactoside ABC transporter membrane subunit [Carbohydrate transport and metabolism]
- mglA (b2149): D-galactose/methyl-galactoside ABC transporter ATP binding subunit [Inorganic ion transport and metabolism]
- mglB (b2150): D-galactose/methyl-galactoside ABC transporter periplasmic binding protein [Carbohydrate transport and metabolism]
- galS (b2151): DNA-binding transcriptional dual regulator GalS [Transcription]
- galP (b2943): galactose:H(+) symporter [Amino acid transport and metabolism]
- sgrT (b4662): putative inhibitor of the PtsG glucose transporter [Energy production and conversion]

iModulon: Galactose iModulon
Regulator: RpoS and GalR and GalS and Crp
Function: Galactose transport and catabolism
Category: Uncharacterized
Overlap with the known regulon: precision 70%, recall 100%
